Organism: Homo sapiens
Source: Harmonizome dataset DGIdb Drug Targets 2026
Set type: drug
Association: protein-drug associations by data aggregation and curation
Measurement: association by data aggregation

Genes (19):
- GALC (galactosylceramidase)
- GSTA1 (glutathione S-transferase alpha 1)
- SHBG (sex hormone binding globulin)
- ADK (adenosine kinase)
- GSTM1 (glutathione S-transferase mu 1)
- BCR (BCR activator of RhoGEF and GTPase)
- ABCC3 (ATP binding cassette subfamily C member 3)
- ITGAL (integrin subunit alpha L)
- MTHFR (methylenetetrahydrofolate reductase)
- GSTP1 (glutathione S-transferase pi 1)
- CYP2B6 (cytochrome P450 family 2 subfamily B member 6)
- THPO (thrombopoietin)
- G6PD (glucose-6-phosphate dehydrogenase)
- ABL1 (ABL proto-oncogene 1, non-receptor tyrosine kinase)
- CYP2C9 (cytochrome P450 family 2 subfamily C member 9)
- CYP3A4 (cytochrome P450 family 3 subfamily A member 4)
- CYP2C19 (cytochrome P450 family 2 subfamily C member 19)
- CYP1A2 (cytochrome P450 family 1 subfamily A member 2)
- CYP2D6 (cytochrome P450 family 2 subfamily D member 6 (gene/pseudogene))

Gene list: BUSULFAN
Link: https://dgidb.org/results?searchType=drug&searchTerms=BUSULFAN
